Organism: Homo sapiens
Source: Harmonizome dataset GeneSigDB Published Gene Signatures
Set type: PubMedID
Association: gene-PubMedID associations by PubMedID of publication reporting gene signature
Measurement: association by data aggregation

Genes (103):
SV2C CPXM1 CUEDC1 PALS2 HLA-DPA1 LNX1 BCL2L2 RDH10 RNF112 BTN2A2 AKAP7 SOS2 IFIT5 MGLL TCEAL7 SNX21 GANC ZNF224 TAF8 CACNA1A RALGAPA2 ZNF717 HLA-DMB SLITRK1 SIX1
BASP1 USP36 LRCH2 BMP2 FUCA1 FZD6 FTH1 SERPING1 DHRS7 SLC11A2 SLCO4A1 EPHA4 TLE3 FAM167A HLA-DMA IGFBP3 ECD NRARP RNF19A NFKBIZ CD74 LAMP5 MYO5C HLA-DQB1 TLE1
HLA-DQA1 SYNE3 EXOC6B LAPTM5 PROM1 PEX13 FBXO6 EIF4E3 KLF7 OBSL1 HLA-DRB1 INPP1 AZIN2 CCND1 GLTP HLA-DRA HBEGF ZNF516 C18orf54 SALL3 DLG5 NRIP3 SOCS6 COMMD1 GPNMB
HNMT LPIN1 TIMP2 DUSP3 CHRNA1 GIMAP1 AMIGO1 PPP1R17 FGFR3 SUPT3H NEDD4L HIF1AN RLBP1 RIOX2 DDAH2 H19 HLA-DRB5 NELL2 MORN4 YWHAB NXPE3 RTTN KIAA0930 EBP GPN2
COL9A3 MAPRE3 ABCA1

Set: 17483311-SuppTable3
Study: PMID:17483311
Link: http://genesigdb.org/genesigdb/signaturedetail.jsp?signatureId=17483311-SuppTable3
